ACTA2
Homo sapiens, Harmonizome dataset Pathway Commons Protein-Protein Interactions

actin, alpha 2, smooth muscle, aorta. The protein encoded by this gene belongs to the actin family of proteins, which are highly conserved proteins that play a role in cell motility, structure and integrity. Alpha, beta and gamma actin isoforms have been identified, with alpha actins being a major constituent of the contractile apparatus, while beta and gamma actins are involved in the regulation of cell motility. This actin is an alpha actin that is found in skeletal muscle. Defects in this gene cause aortic aneurysm familial thoracic type 6. Multiple alternatively spliced variants, encoding the same protein, have been identified. [provided by RefSeq, Nov 2008] (NCBI Entrez Gene Database, 59)

Link: http://www.ncbi.nlm.nih.gov/gene/59
Set type: interacting protein
Association: protein-protein associations from low-throughput or high-throughput protein-protein interaction data
Measurement: association by data aggregation

Genes (1163):
DSC2 ACTN3 SERPINB4 CACNB1 RACK1 CALR RPS6 IGKV1-5 FLG2 BCL2L2-PABPN1 RBM3 SNRPE LIN7A RBM39 EXOSC2 HSPA1L CUL1 CCT5 MRPS11 RPL28 PRPF38B LRRC15 CFL1 RPL27 AP3S1
GAPDH TOP1 GPI CATSPERD IQCB1 MCM5 WDR6 KRT6C H1-3 TSLIG3A SLC25A5 PHB1 TENM3 ALDH9A1 RANBP6 TPM1 YWHAH NME1 NPM1 NXF1 EBNA1BP2 DNASE1 CKB CACNA2D2 MYO1E
SNRPB ANKFY1 PRKAR2A ACADM DDX6 SPTBN1 POF1B SNRPC ANPEP C11orf58 ERBB3 TMEM160 DOK1 TXN RPL23A PIK3R2 SERPINB3 ANXA2 WASL HSPA7 COPS6 RHOJ SAMHD1 FANCI MRPL47
C18orf32 CACNG4 TPT1 KARS1 RPL18A ZNF207 CBS STAT1 DENND3 TRPC7 RAB1A PLS3 CCT3 BPNT1 NUCLEOLIN CLIC1 NTPCR NCF1 HSPE1 BZW2 CTBP1 MYH13 SLC25A6 RANBP2 MAT2A
PLOD1 MMP2 RPL11 RPS3A AHSA1 CACNG2 ARG1 RHOG THOC6 FER MAPK8 MYH9 PSMC3 BABAM2 U2AF2 U2AF1 CCT6A TRPV2 KLHL12 ECPAS LMNA STIP1 RPL6 KRT75 H2BC5
STK3 NONO HNRNPL HNRNPA0 CDSN RASSF5 SRSF1 HSP90AA1 HTR3C VPS35 SPTAN1 HTT LETM2 FAU PTBP1 SRSF10 MYCBP2 ATG4A YWHAG CACNB3 H2BC11 SMARCB1 H3-4 LSM2 RAB8A
RPL17 PRKDC TRA2A RPL26 RAB11FIP5 COPS4 RBM34 MAP4 H2AX ERBB2 CUL9 SNRNP27 COXFA4 PFKL ALDH1B1 CFL2 DNAJA1 UBAP1 HTR3B HNRNPUL1 RPS20 PPP1CC RPL18 SLC25A31 HNRNPUL2
SYNCRIP TRIM28 KHDRBS1 FUBP1 SLC25A3 ARHGDIB EEF1A1 PIP4K2C TRPV6 KRT80 GART HNRNPD GSN UBA1 CYP4Z2P TP53I3 HSP90AB1 CACNA2D3 RPL36AL CATSPER3 MYO1B NSMAF ZW10 TAGLN2 TUT4
KBTBD6 ATP5F1C RPTN MAPK3 KRT1 EXOSC9 GYG1 FLNA KRT85 DAP3 TARDBP ARHGAP1 TPCN1 RPL30 RPL38 FIG4 WDR62 CCT8 EEF2 ALDH2 HSPB1 MYO1C TGIF2LY DLST SHBG
TUBB2A ARCN1 PAK3 UNC45A MARS1 CTSD PLA2G4A PTPN1 PYGL RAB15 PKM SRC RPSA RPL22 SRPX SEC23B FLCN U2SURP HUWE1 DES ZCCHC8 HTR3D PSMA6 CNN2 PLS1
GTF3C3 CNGB1 HSPH1 GNE ALYREF BAG4 HNRNPH3 PRKCI GDI2 CUL3 CSNK2B DDX21 TUBA3C STK4 ANXA1 LASP1 SNTA1 YBX1 IARS1 RAN CATSPERB RPS26 CUL2 RPL35 MYO3B
SNRPD3 EGFR COPB1 CSNK2A2 HSPD1 FYCO1 H3-5 DARS1 RPL35A RPN1 AAMP RCN2 SRSF3 DDX24 TIAL1 RYR1 MVB12A FYN PHB2 MYO9A DLAT CBR3 SMC1A H2BC21 GPA33
COPS7A NUDT21 SGTA RPS2 PDHB ITPR2 POTEJ TRIM41 TSC1 PRPS2 CAPZA1 MYH11 NUP214 PCCA ATAD3A PUF60 COPS5 HNRNPDL ARPC1A CACNA1C H1-10 ATP6V1H RAB5C H2AC12 RUVBL2
ALB S100A9 LGALS3BP IRGQ GTF2I LGALS7B SEPTIN7 ARRB1 TP53 COG6 ATP5F1B KHSRP GTPBP4 EEF1D FNTB DSP PSMB1 KPNA2 PAK1 RSL1D1 ANKRD18A STIM1 RPA2 HPRT1 KRT13
PWP1 CCDC22 FNIP1 NOP56 IGHG2 RPS12 ZYX H4C6 KRT71 LEO1 UBQLN1 RPS10 EPPK1 KYAT3 CDC5L TRPM1 YAE1 CCT4 CES2 DDX20 XPO5 RSU1 ECH1 ERH HNRNPA3
NCBP1 PGK1 HACD3 VSIG8 RPL37A CLINT1 STBD1 HSP90AA2P FAM91A1 ATG7 PFDN2 SRSF2 RBMX NUP88 RPL7 CEP250 RAE1 POTEE CACNB4 SRSF9 RBM4B MAP1B TRPC3 DCTN2 HSPA4
RPA1 MRPS2 ZNF638 MYH7 PRPH TIA1 POTEF ARPC4 PCNA MYO3A KRT6B CLTC SEC23A STARD10 RPS14 LANCL1 AHCY CSTA RBM15B PRMT5 EIF2AK2 ITPR3 PSMB2 HSP90B1 CSNK2A1
CSTB H3C2 OXSR1 EEF1G ADRA1D TRPV5 TRPA1 WDR11 ATP2B4 H2BC7 RPL36 ATP1A1 RPL23 DYNC2H1 RPL3 CYP2C8 KRT18 WBP2 MAP7 RPS9 KRT5 TMC1 FUS H2AC6 COPZ1
SRRT COPS2 SEC24C PLIN3 ARPC5 CAND1 EXOC4 CTNND1 H1-2 WDR45B PPP3CB KRT24 MRPS7 RFC4 MYH14 AAK1 RFC2 KRT82 IGF2BP3 GYS1 CLTA XPNPEP3 TNRC6B GM2A CALM1
AGO2 CATSPER1 RAB10 HNRNPC SMURF2 RBBP4 MROH1 AIMP1 NUP210 MAP7D1 RAC2 ELMO1 MSH6 SMARCC1 MINK1 RPS8 LYAR STRAP FLG PPP1CB PRDX4 TNPO1 H2AC20 CCT7 XPOT
RPL10L RFC1 GRB2 XRCC5 CPSF6 YTHDC2 RPL8 EWSR1 TKFC H2BC12 SNRPF DHX15 BANK1 C1QBP SEPTIN9 CASP3 KRT27 SLC25A13 PRDX1 EIF5A2 UBE2O KEAP1 BCKDHA PAK2 LGMN
ACSL4 MRPS14 PDIA3 ACSS2 RBM12B RPS15A NIF3L1 TLN1 HNRNPF PSPC1 CIZ1 MYL6B TRPC1 ACAT1 GABARAPL2 PYGB HSPA9 COPG2 SNRNP200 DHX36 RPL26L1 MYLK2 SNRPA EIF5A DHX9
ACTG2 PEF1 KRT31 RHOQ COPB2 RPS27L YWHAE WDR5 COASY GSTP1 RASSF1 TTC39B RPL4 COG4 PAK4 NOP2 RPL10A ANXA4 IPO4 SAFB2 KRT6A PDXK KLC4 TPR SERBP1
NBR1 CAPZA2 AGO1 TUBB SEPTIN2 MIF EIF4A1 TRPM3 ACOX1 UBL4A SSB RPL10 SNRNP70 MAP1LC3A GGH KRT9 SFPQ STAU1 DSG4 H3C15 PRPF6 ACTG1 RAC1 HNRNPCL1 GRPEL1
RBM14 MCOLN2 SRSF7 COPS7B DSTN MAP1LC3B SET H2AC13 GARS1 NCOA5 SLC16A1 SF3B4 FOXK1 HNRNPH1 DOK7 RPL34 RPL24 PRKCSH EFHD2 GMPS SERPINH1 CATSPERG SNRPD2 PLOD3 AGR2
TUBB4B RYR2 RYR3 H2BC18 HMGCS2 CACNA1D TRIM45 PRPF8 EHD1 DDX5 XPO1 CKAP4 HSPA6 VIM PKP1 MYL1 SAFB TUBA4A RPL21 YLPM1 DNAJA2 TRPC5 PAK5 IMPDH2 RPS24
KCNH2 RPS23 AIFM1 CRKL STRN3 CCT2 PCYT1B KRT4 H2AC4 S100A11 PRPF19 AZGP1 SDHB CAPG ARF1 SRSF6 MYH10 PRMT1 TUBA1C SRP68 CNGA1 PIK3CA UBC H2AJ LRRC47
CPAP ATP2B1 RPL5 EEF1B2 ST13P4 RPS18 RBM22 YWHAZ RCC2 OSBP ARPC1B NOM1 CASP8 LUC7L2 PLCD3 ATP5PO SERPINB13 MYH4 QPCT TCP1 PAIP2 COPS3 TRDN DHX30 TRPC6
GFAP TRPM7 LAP3 XRCC6 TRPC4AP RPL7A SF3A1 RPS13 RPS11 RPS5 PACS1 CTSA CPS1 AHNAK P2RX1 RPL14 MTAP CARM1 POLR2A MYBBP1A RAB5B RPS25 CPSF1 RPL31 CBL
TF LTN1 RPL13A ANXA11 ARPC2 ALDOC TMED10 NACA NUDT1 RPL36A LGALS4 RBM28 H2AC25 MYH6 OAT CTR9 DPF2 RPL32 WDR48 RTRAF ANAPC1 MCCC2 ACTB KRT10 FANCD2
DYNC1LI1 PPP2R2B AMPD1 P4HB ORAI1 YWHAB RPA3 STAP1 URI1 KRT16 BZW1 ANK2 CTPS1 HYOU1 IQGAP3 HSP90AB2P FTO TRPC4 HERC2 PCBD1 PCBP2 MX1 TUBB1 PRDX3 UBE2L3
H2BC15 NFKB1 USP42 PCCB HNRNPA2B1 CANX RPS4X RPS17 TECR DDOST OPTN MTPN PSMB5 SRSF4 DDX28 GDI1 EEF1A1P5 H2BC17 CAPZB ENO2 CUL4A SRSF5 PLRG1 BAG6 PLEC
HSPA8 CACNB2 PFKP TUT1 POFUT2 RPL12 SUMO3 MYL3 KIF5B FSCN1 TRPV1 LARP1 DNAJB1 MPP2 GPC6 IPO5 VSNL1 PHGDH CLIC2 NAP1L1 MYL6 RAB11B H1-0 RNPS1 COPS8
SLC25A4 H2BC13 TUFM UBA5 PRPF39 TALDO1 HSPA5 KRT2 RAB7A RPL13 RPS19 ATXN2L RBM15 SNRPD1 FTSJ3 H2BC12L ACTC1 DRG1 PRKCA MYO6 PCID2 ACTN1 ATP5F1A KRT8 ARFGEF2
HMGB1 ZNF326 H2BC14 TTN CAD GABARAP H2AC14 CUL4B SRI TGM1 CYFIP1 MYOC GLMN TMPO BEND5 MATR3 RPS27 PEBP1 RBMXL2 NEDD4 SMG1 RPL19 SNX2 DNAAF5 RAB39A
POTEI TBC1D2B PDCD6IP ATP6V1G2 COPG1 PFKM TRIM21 TAF15 UBR5 HNRNPH2 KRT33B MCCC1 RTCB MDH2 RPS7 DOCK7 DDX17 PDIA6 GABARAPL1 RO60 CACNA1E ANXA7 NCOA7 SERPINB6 ATP2B2
RAB11A UBA52 DLD PAF1 H2BC26 PIP DDB1 SEC61A1 RUVBL1 ATP2B3 PRRC2C DCD PABPC4 TRPM2 CORO1C F7 SRRM2 IQSEC1 RPL13AP3 IGF2BP1 LDHA TPM3 RCBTB1 PDCD6 SDHA
GLO1 ATG3 PCBP1 LDHB BRIX1 HNRNPR ALDH3A2 ENY2 TGM3 ITPR1 TIMM50 IQGAP1 VDAC2 CIRBP GRWD1 G3BP2 SHMT1 CHTOP USP54 MYH3 KPNB1 CDC73 S100A16 MYH8 VASP
FLNC RBBP6 RPLP1 ILF2 MCM3 PRKN ATP5MG MINPP1 HSPA1B XRN2 DDX3X RDX ASAH1 MAP1A KRT14 TSR2 DNAJC10 KNTC1 OLA1 MYL12A CLTCL1 TRPM8 CATSPER2 H2BC3 DAZAP1
IQGAP2 HNRNPK EPB41L2 MAP1S G3BP1 HSD17B10 SMARCC2 EXOSC3 H2AC19 TRPM6 SSR4 NADSYN1 MYH2 SMARCA4 IGHM DDX41 ENO1 EEF1A2 APOBEC3B EFTUD2 ATG16L1 PABPN1 H3-3A STRBP COG1
MSN ATP6V1B2 TPCN2 TMSB4X F8 STAT3 CACNA1A AGO3 AGL SRP14 PPP2CA PRKCD YWHAQ DNM2 DNAJC7 DSG1 KRT78 KRT35 TRPV3 PFN1 DDX1 TUBA1A KRT77 ATG4B SUPT16H
KCNMA1 ESYT1 SCP2 NEK9 NOC3L SSBP1 DYNC1H1 TSC2 SERPINB2 ILF3 PAICS YBX3 SRP72 PPIA KRT17 CTNND2 PRDX6 HNF4A ELAVL1 MYH7B TRAP1 SERPINB1 ACTBL2 HNRNPM ACTA1
RAB33B FASN MTHFD1L NEK1 CTBP2 SUMO2 COPA S100A8 NIPSNAP1 PLEK2 HNRNPAB HSPA4L CATSPER4 FLNB GUCY2F EPRS1 PPIB KRT3 NAP1L4 H1-6 MCOLN1 HSD17B4 DGAT2L7P CACNA1B ERBB4
XPO7 PABPC1 HTR3A MYO1F TEX10 DUT EPDR1 CSE1L NIPSNAP2 ACACA KRT76 MYH1 GC WDR77 MOV10 MRPS22 ACTN2 CALML5 UNC80 SEC24B CREBBP PFN2 HADHB ARPC3 RPL27A
PTER H2AC7 HNRNPA1 DTYMK PAK6 EP300 RPL15 SRSF11 WNK4 PPP2R1A LTV1 GPN1 MTHFD1 HADHA SF3B3 JUP SEC24A PRDX2 GMDS SQSTM1 PPA1 EZR TRPV4 CACNA1S PCMT1
MYL12B NCKAP1 SFN RPLP2 FOXK2 PURA FKBP1B HNRNPU CDK4 POLR2E TTBK2 NEFH MCOLN3 ENAH PFKFB2 H2BC9 CD9 RPS16 LRRK2 RRP1 UBXN1 VAC14 SRP9 CAT PGAM2
TFG DHX8 RALY BUB3 IRS4 G6PD ARPC5L AP1B1 RPS3 SNRPG AARS1 RPLP0 VTN
